# Maternal riboflavin deficiency

Organism: Homo sapiens
Source: Orphanet rare diseases and associated genes

Maternal riboflavin deficiency is a rare, genetic disorder of metabolite absorption or transport characterized by persistently decreased riboflavin serum levels due to a primary genetic defect in the mother and which leads to clinical and biochemical findings consistent with a secondary, life-threatening, transient multiple acyl-CoA dehydrogenase deficiency (MADD) in the newborn. The mother usually presents hyperemesis gravidarum in the absence of other features of riboflavin deficiency, such as skin lesions, jaundice, pruritus, sore mucous membranes, visual disturbances.

Associated genes (1):
- SLC52A1 (solute carrier family 52 member 1): disease-causing germline mutation(s), PMID:17689999 PMID:21089064

Identifier: ORPHA:411712
Parent terms: is a Disorder of other vitamins and cofactors metabolism and transport
